# TG(22:2(13Z,16Z)/20:5(5Z,8Z,11Z,14Z,17Z)/22:4(7Z,10Z,13Z,16Z))

Organism: Homo sapiens
Source: Harmonizome dataset HMDB Metabolites of Enzymes
Set type: metabolite
Association: protein-metabolite associations by manual literature curation
Measurement: association by literature curation

Genes (34):
- APOA1 (apolipoprotein A1)
- APOA4 (apolipoprotein A4)
- APOA5 (apolipoprotein A5)
- APOB (apolipoprotein B)
- APOC3 (apolipoprotein C3)
- APOE (apolipoprotein E)
- CD36 (CD36 molecule (CD36 blood group))
- CEL (carboxyl ester lipase)
- CES1 (carboxylesterase 1)
- CETP (cholesteryl ester transfer protein)
- CPT1A (carnitine palmitoyltransferase 1A)
- CPT1B (carnitine palmitoyltransferase 1B)
- CPT2 (carnitine palmitoyltransferase 2)
- DGAT1 (diacylglycerol O-acyltransferase 1)
- DGAT2 (diacylglycerol O-acyltransferase 2)
- LIPA (lipase A, lysosomal acid type)
- LIPC (lipase C, hepatic type)
- LIPE (lipase E, hormone sensitive type)
- LIPF (lipase F, gastric type)
- LIPG (lipase G, endothelial type)
- LPL (lipoprotein lipase)
- MGLL (monoglyceride lipase)
- MOGAT1 (monoacylglycerol O-acyltransferase 1)
- MOGAT2 (monoacylglycerol O-acyltransferase 2)
- MOGAT3 (monoacylglycerol O-acyltransferase 3)
- MTTP (microsomal triglyceride transfer protein)
- P4HB (prolyl 4-hydroxylase subunit beta)
- PLB1 (phospholipase B1)
- PNLIP (pancreatic lipase)
- PNLIPRP1 (pancreatic lipase related protein 1)
- PNLIPRP2 (pancreatic lipase related protein 2 (gene/pseudogene))
- PNPLA3 (patatin like domain 3, 1-acylglycerol-3-phosphate O-acyltransferase)
- PNPLA4 (patatin like domain 4, phospholipase and triacylglycerol lipase)
- SLC27A1 (solute carrier family 27 member 1)

Link: http://www.hmdb.ca/metabolites/HMDB54602
